# chemorepellent activity

Organism: Sus scrofa
Source: Gene Ontology annotations
Aspect: molecular function
Evidence codes: IBA biological aspect of ancestor; IEA electronic annotation

Providing the environmental signal that initiates the directed movement of a motile cell or organism towards a lower concentration of that signal.

Genes annotated directly (1):
- SEMA3F (semaphorin 3F): enables, IBA; IEA

Genes annotated directly: enables, IBA (17):
- NRG3 (neuregulin 3)
- SEMA3A (semaphorin 3A)
- SEMA3B (semaphorin 3B)
- SEMA3C (semaphorin 3C)
- SEMA3D (semaphorin 3D)
- SEMA3E (semaphorin 3E)
- SEMA3G (semaphorin 3G)
- SEMA4A (semaphorin 4A)
- SEMA4B (semaphorin 4B)
- SEMA4C (semaphorin 4C)
- SEMA4D (semaphorin 4D)
- SEMA4G (semaphorin 4G)
- SEMA5A (semaphorin 5A)
- SEMA5B (semaphorin 5B)
- SEMA6A (semaphorin 6A)
- SEMA6B (semaphorin 6B)
- SEMA7A (semaphorin 7A)

Genes annotated directly: enables, IEA (6):
SLIT2, DPP4, EPHA7, FLRT2, EFNA5, FLRT3

Identifier: GO:0045499
Synonyms: chemorepellant activity
Parent terms: is a receptor ligand activity
